Organism: Homo sapiens
Source: Harmonizome
Disease- or phenotype-causing gene mutations for heritable human diseases or phenotypes curated from biomedical publications

## {aspergillosis, susceptibility to}
Genes: CLEC7A

## mental retardation, x-linked 52
Genes: ATRX

## cystinosis, late-onset juvenile or adolescent nephropathic
Genes: CTNS

## macular degeneration, x-linked atrophic
Genes: RPGR

## {pancreatic cancer, susceptibility to, 3}
Genes: PALB2

## digital clubbing, isolated congenital
Genes: HPGD

## werner syndrome
OMIM mapping confirmed by DO. [LS]. (Human Disease Ontology, DOID_5688)
Genes: WRN

## candidiasis, familial, 4, autosomal recessive
Genes: CLEC7A

## aortic aneurysm, familial thoracic 8
Genes: PRKG1

## bothnia retinal dystrophy
OMIM mapping confirmed by DO. [SN]. (Human Disease Ontology, DOID_0050683)
Genes: RLBP1

## hyperinsulinemic hypoglycemia, familial, 3
Genes: GCK

## cardiomyopathy, familial hypertrophic, 16
Genes: MYOZ2

## [mean platelet volume qtl2]
Genes: MPVQTL2

## muscular dystrophy-dystroglycanopathy (congenital with mental retardation), type b, 3
Genes: POMGNT1

## deafness, autosomal recessive 21
Genes: TECTA

## ?mental retardation, x-linked 100
Genes: KIF4A

## glut1 deficiency syndrome 2
Genes: SLC2A1

## ?acat2 deficiency
Genes: ACAT2

## mental retardation, x-linked 20
Genes: MRX20

## digital arthropathy-brachydactyly, familial
Genes: TRPV4

## migraine, familial hemiplegic, 1
Genes: CACNA1A

## auditory neuropathy, autosomal dominant, 1
Genes: DIAPH3

## [body mass index qtl5]
Genes: BMIQ5

## cardiomyopathy, dilated, 1ll
Genes: PRDM16

## striatal degeneration, autosomal dominant
Genes: PDE8B

## {legionaire disease, susceptibility to}
Genes: TLR5

## t-cell prolymphocytic leukemia, somatic
Genes: ATM

## nemaline myopathy 6, autosomal dominant
Genes: KBTBD13

## orofacial cleft 12
Genes: OFC12

## porokeratosis 2, palmar, plantar, and disseminated
Genes: POROK2


Collection: OMIM Gene-Disease Associations
